Joubert syndrome 21
Rattus norvegicus, Alliance of Genome Resources disease annotations

A Joubert syndrome that has material basis in homozygous or compound heterozygous mutation in the CSPP1 gene on chromosome 8q13.

Identifier: DOID:0110990
Synonyms: CSPP1-RELATED CONDITION; CSPP1-RELATED DISORDERS; JBTS21
Parent terms: is a Joubert syndrome
Evidence codes: IEA electronic annotation

Associated genes (1):
- Cspp1 (centrosome and spindle pole associated protein 1): implicated via orthology, IEA based on CSPP1 (Hsa)
